MAPRE1 (Homo sapiens): relations recorded in MSigDB transcription factor motif sets

MAPRE1 has its expression controlled by AHR; ATF3; ELK1; ESR1; ESRRA; GABPA; GABPB2; GTF3A; LEF1; PAX4; SP1; ZBTB14.